small molecule binding
Rattus norvegicus, Gene Ontology annotations

Binding to a small molecule, any low molecular weight, monomeric, non-encoded molecule.

Identifier: GO:0036094
Parent terms: is a binding
Child terms with annotated genes: acyl binding (2); selenium binding (7); oxygen binding (26); vitamin binding (131); ion binding (4303); organic acid binding (225); alcohol binding (83); hydroxyapatite binding (6); monosaccharide binding (83); quinone binding (16); ice binding (1); quaternary ammonium group binding (41); metal cluster binding (57); carbon monoxide binding (2); nitric oxide binding (5); heterocyclic compound binding (2113); tetrahydrofolyl-poly(glutamate) polymer binding (1)
Aspect: molecular function
Further genes annotated only to more specific terms: 4510
Evidence codes: EXP inferred from experiment; IBA biological aspect of ancestor; IDA direct assay; IEA electronic annotation; IMP mutant phenotype; IPI physical interaction; ISO sequence orthology; ISS sequence or structural similarity

Genes annotated directly (13):
- Afp (alpha-fetoprotein): enables, IBA
- Albfm1 (albumin superfamily member 1): enables, IBA
- Cxcr4 (C-X-C motif chemokine receptor 4): enables, IMP PMID:21294880
- Dcaf15 (DDB1 and CUL4 associated factor 15): enables, IEA; ISO
- Fnta (farnesyltransferase, CAAX box, subunit alpha): contributes to, IDA PMID:15248757
- Grin2b (glutamate ionotropic receptor NMDA type subunit 2B): enables, IPI with 4-[1-hydroxy-2-[4-(phenylmethyl)-1-piperidinyl]propyl]phenol PMID:20082612
- Hmgcs1 (3-hydroxy-3-methylglutaryl-CoA synthase 1): enables, IDA PMID:14984735
- Lox (lysyl oxidase): enables, IEA; ISO
- Orm1 (orosomucoid 1): enables, IDA PMID:3252025
- Pggt1b (protein geranylgeranyltransferase type I subunit beta): contributes to, IDA PMID:15248757
- Prkar2a (protein kinase cAMP-dependent type II regulatory subunit alpha): enables, IDA PMID:21177871
- Th (tyrosine hydroxylase): enables, IDA (has input ChEBI:18243) PMID:10375411; EXP (has input ChEBI:18243) PMID:19371093
- Yars1 (tyrosyl-tRNA synthetase 1): enables, ISS (has input trans-resveratrol; occurs in nucleus; positively regulates protein poly-ADP-ribosylation); ISO

Genes annotated directly: enables, IEA (37):
Lcn3, Mup4l1, Paepl1, Lcn4, Lcn6, Lcn12, Mup4l3, Lcn4l2, Obp3, Lcnl, LOC134478986, AABR07051244.1, LOC108348181, Ptgds, Vegp2, Pbsn, Lcn1, Obp1f, LOC134478991, Mettl17, Lcn5, Lcn2, Obp2b, Mup4, Paep,
LOC120102889, Lcn9, Osbp2, Lcn8, LOC102547612, Lcn15l1, Mup4l4, Osbp, Obp2a, Lcn10, Mup5, Obp2bl1

Genes annotated directly: enables, ISO (14):
Alb, Cacna1s, Clns1a, Cps1, Fasn, Hsd17b1, Ibsp, Malt1, Plod3, Shmt1, Spp1, Sult2b1, Tnfaip8, Ttr
